# familial Mediterranean fever

Organism: Homo sapiens
Source: Alliance of Genome Resources disease annotations
Evidence codes: IAGP association of genotype and phenotype; IDA direct assay; IEA electronic annotation; IEP expression pattern

An autoinflammatory disease characterized by recurrent episodes of fever and acute inflammation of the membranes lining the abdomen, joints and lungs; that has material basis in mutations in the MEFV gene, which encodes the protein pyrin.

Associated genes (18):
- IL18 (interleukin 18): marker, IEP PMID:16273770
- IL1B (interleukin 1 beta): marker, IEP PMID:22384525
- IL6 (interleukin 6): marker, IEP PMID:20518740
- ADIPOQ (adiponectin, C1Q and collagen domain containing): marker, IEP PMID:20518740
- F2 (coagulation factor II, thrombin): marker, IEP PMID:16721492
- MEFV (MEFV innate immunity regulator, pyrin): implicated, IAGP PMID:23038988; IAGP PMID:23862117; IAGP PMID:20217092; 1 more | implicated via orthology, IEA based on Mefv (Mmu)
- THBD (thrombomodulin): marker, IEP PMID:17067436
- SERPINE1 (serpin family E member 1): implicated, IAGP PMID:22736074
- LPA (lipoprotein(a)): marker, IEP PMID:20124324
- MTHFR (methylenetetrahydrofolate reductase): implicated, IAGP PMID:28543752
- IGF1 (insulin like growth factor 1): marker, IEP PMID:21428190
- POMC (proopiomelanocortin): implicated, IDA PMID:21428190
- ACE (angiotensin I converting enzyme): implicated, IAGP PMID:24680475
- NOD2 (nucleotide binding oligomerization domain containing 2): implicated, IAGP PMID:22244368
- CAT (catalase): marker, IEP PMID:22135646
- ABCB1 (ATP binding cassette subfamily B member 1): implicated, IAGP PMID:17610314; IAGP PMID:24773260
- CYP3A4 (cytochrome P450 family 3 subfamily A member 4): implicated, IAGP PMID:23408444
- TLR4 (toll like receptor 4): implicated, IAGP PMID:19445990

Shown not to apply (1):
- ABCB1 : not implicated, IAGP PMID:23408444

Identifier: DOID:2987
Synonyms: benign paroxysmal peritonitis; Familial Paroxysmal Polyserositis; FAMILIAL PERIODIC FEVER; FMF; Periodic Disease; periodic diseases
Parent terms: is a autosomal genetic disease; is a Hereditary Autoinflammatory Diseases
